Organism: Homo sapiens
Source: DisGeNET, all sources
Class: Disease or Syndrome

Score below 0.1, mostly text-mined (63):
- COL2A1 (collagen type II alpha 1 chain)
- ESR1 (estrogen receptor 1)
- IL1B (interleukin 1 beta)
- VDR (vitamin D receptor)
- HFE (homeostatic iron regulator)
- IGF1 (insulin like growth factor 1)
- IL1A (interleukin 1 alpha)
- SMAD3 (SMAD family member 3)
- MMP1 (matrix metallopeptidase 1)
- SERPINA3 (serpin family A member 3)
- BID (BH3 interacting domain death agonist)
- BMP2 (bone morphogenetic protein 2)
- BMP4 (bone morphogenetic protein 4)
- BMPR1A (bone morphogenetic protein receptor type 1A)
- CALCA (calcitonin related polypeptide alpha)
- CLU (clusterin)
- CNGB1 (cyclic nucleotide gated channel subunit beta 1)
- COL1A1 (collagen type I alpha 1 chain)
- COL9A1 (collagen type IX alpha 1 chain)
- CRK (CRK proto-oncogene, adaptor protein)
- MAPK14 (mitogen-activated protein kinase 14)
- CTNNB1 (catenin beta 1)
- DNASE1L3 (deoxyribonuclease 1L3)
- DNMT1 (DNA methyltransferase 1)
- DNMT3B (DNA methyltransferase 3 beta)
- PTK2B (protein tyrosine kinase 2 beta)
- FRZB (frizzled related protein)
- LRRC32 (leucine rich repeat containing 32)
- GH1 (growth hormone 1)
- GHR (growth hormone receptor)
- HCK (HCK proto-oncogene, Src family tyrosine kinase)
- HLA-B (major histocompatibility complex, class I, B)
- MEFV (MEFV innate immunity regulator, pyrin)
- MGP (matrix Gla protein)
- MMP3 (matrix metallopeptidase 3)
- MMP13 (matrix metallopeptidase 13)
- NOTCH1 (notch receptor 1)
- ENPP1 (ectonucleotide pyrophosphatase/phosphodiesterase 1)
- PHB1 (prohibitin 1)
- SERPINA1 (serpin family A member 1)
- PITX1 (paired like homeodomain 1)
- MAPK1 (mitogen-activated protein kinase 1)
- PTH2R (parathyroid hormone 2 receptor)
- ROM1 (retinal outer segment membrane protein 1)
- CCL8 (C-C motif chemokine ligand 8)
- SFRP4 (secreted frizzled related protein 4)
- SPP1 (secreted phosphoprotein 1)
- TNFAIP6 (TNF alpha induced protein 6)
- VEGFA (vascular endothelial growth factor A)
- AIMP2 (aminoacyl tRNA synthetase complex interacting multifunctional protein 2)
- GDF5 (growth differentiation factor 5)
- MAPKAPK2 (MAPK activated protein kinase 2)
- GRAP2 (GRB2 related adaptor protein 2)
- NAMPT (nicotinamide phosphoribosyltransferase)
- AHSA1 (activator of HSP90 ATPase activity 1)
- TPSG1 (tryptase gamma 1)
- PART1 (prostate androgen-regulated transcript 1)
- RNF19A (ring finger protein 19A, RBR E3 ubiquitin protein ligase)
- POLDIP2 (DNA polymerase delta interacting protein 2)
- GNL3 (G protein nucleolar 3)
- MICAL3 (microtubule associated monooxygenase, calponin and LIM domain containing 3)
- TLR10 (toll like receptor 10)
- MIR146A (microRNA 146a)

Disease: Idiopathic osteoarthritis
UMLS: C0409952
